# PMC9526237-mmc2.xlsx-up C Vs N-Unnamed 35

Organism: Homo sapiens
Source: Enrichr library Rummagene signatures
Set type: gene sets mined from supplementary tables of open-access papers
Resource: https://rummagene.com/

Labelled up (234):
ABCC4, ACACA, ADAM32, ADAMTS17, ADD3, AHCTF1, AHNAK, AKAP14, AKR1E2, ALG8, ANKRD12, ANO2, ANO4, ANXA2, ANXA2P2, AP2A2, APBB2, ARHGEF12, ARID4B, ARIH1, ASXL1, ASXL3, ATF6, ATF6B, ATF7IP2,
ATN1, ATP7A, ATXN10, BACH2, BARD1, BCKDHB, BRAP, BRCA1, BRWD3, C1GALT1, CCDC7, CCDC77, CDK11A, CDK11B, CEP43, CFAP43, CFAP47, CFAP54, CHD9, CLNS1A, CORO1C, CSNK1G3, CSPP1, CUL5, CYP39A1,
CYTH1, DAB1, DCAF5, DDX17, DDX3X, DEK, DHRSX, DMD, DMXL1, DNAJB12, DPP10, DPY19L2, DPY19L2P1, DPY19L2P2, DRC5, DYNC1LI2, DYNC2LI1, EAF2, ECT2, EDC3, EFNA5, EIF4G3, EP300, EPB41L2, ESR1,
EYA2, FAM13B, FANCI, FAT3, FBXL17, FBXL5, FGF9, FLVCR1, FRYL, GFPT1, GOLGB1, GPBP1, GPBP1L1, GPD2, GRHL2, GTF2H1, GULP1, HERC4, HIF1A, HSDL2, ICE2, IDE, IFI44, IFT81, IGF2R,
IGFBP3, KANSL1L, KCTD14, KDM4C, KIAA1614, KMT2C, LPAR3, LRCH2, LRRFIP2, LYPD6B, LYPLAL1, MAGED1, MAN1A2, MECOM, METTL25, MRPS35, MTDH, MYO1E, NAB1, NALF1, NBAS, NCOR2, NEGR1, NEMF, NF1,
NKAIN3, NMNAT1, NMRK1, NNT, NOX4, NPAS3, NPAT, NPEPPS, NPHP4, NPRL3, NPTN, NUDC, OBSCN, OMA1, OTULIN, PALLD, PARP9, PDE3A, PDE8A, PDLIM5, PEA15, PHC3, PICALM, PIP5K1C, PKHD1L1,
PLOD2, PLXNC1, POC1B, PPFIA1, PPP2R3C, PPP6R3, PRDM5, PSEN1, PSPC1, PTGR2, RAPGEF2, RAPGEF5, RASGRP1, RBL2, RBM27, RBM47, RBMS1, RCAN3, RFX3, RNASEH2B, RNF10, RNF13, RPS6KA6, RPS6KC1, RRAS2,
RSF1, SATB1, SCAP, SEC16A, SEC63, SELENOI, SEMA3C, SERINC5, SIMC1, SLC30A9, SLC38A9, SLC71A2, SLF2, SMYD3, SNX9, SPATA6, SPATA7, SPIDR, SRGAP2, STAM, STAMBPL1, STK3, SUZ12, TACC1, TAF2,
TASOR, TBC1D31, TBC1D32, TBCEL, TDRD3, TFDP2, TMEM242, TMEM245, TP53INP1, TRPM7, TTC3, TXNDC12, U2AF2, UBE2G1, UBR1, UBXN4, USP34, USP4, VPS13C, WDFY3, WDR26, WDR7, WIPF2, ZBBX, ZCCHC4,
ZCCHC7, ZKSCAN1, ZNF160, ZNF347, ZNF483, ZNF644, ZNF665, ZNF780A, ZNF780B

Study: PMC9526237
